Organism: Homo sapiens
Source: Enrichr library Rummagene transcription factors
Set type: gene sets mined from supplementary tables of open-access papers
Resource: https://rummagene.com/

Genes (16):
- STAT3 (signal transducer and activator of transcription 3)
- STK11 (serine/threonine kinase 11)
- SUFU (SUFU negative regulator of hedgehog signaling)
- TERT (telomerase reverse transcriptase)
- TGFBR1 (transforming growth factor beta receptor 1)
- TMEM127 (transmembrane protein 127)
- TP53 (tumor protein p53)
- TSC1 (TSC complex subunit 1)
- TSC2 (TSC complex subunit 2)
- UROD (uroporphyrinogen decarboxylase)
- VHL (von Hippel-Lindau tumor suppressor)
- WAS (WASP actin nucleation promoting factor)
- WRN (WRN RecQ like helicase)
- WT1 (WT1 transcription factor)
- XPA (XPA, DNA damage recognition and repair factor)
- XPC (XPC complex subunit, DNA damage recognition and repair factor)

Gene list: PMC6305672-MGG3-6-1168-s001.docx-2-SRY SRY
Study: PMC6305672
